# ZNF768 (zinc finger protein 768)

Organism: Homo sapiens
Source: TransmiR v3, ChIP-seq

Level 1: binding at a predicted promoter (317):
hsa-mir-12119 hsa-mir-4796 hsa-mir-10396a hsa-mir-7845 hsa-mir-3921 hsa-mir-3613 hsa-mir-6835 hsa-mir-617 hsa-mir-651 hsa-mir-6129 hsa-mir-24-1 hsa-mir-196b hsa-mir-3609 hsa-mir-10392 hsa-mir-6859-2 hsa-mir-4441 hsa-mir-5703 hsa-mir-551b hsa-mir-613 hsa-mir-10397 hsa-mir-8078 hsa-mir-8075 hsa-mir-3912 hsa-mir-6863 hsa-mir-3190
hsa-mir-1243 hsa-mir-1267 hsa-mir-933 hsa-mir-8063 hsa-mir-1288 hsa-mir-6071 hsa-mir-1184-1 hsa-mir-6833 hsa-mir-1255a hsa-mir-26a-1 hsa-mir-8065 hsa-mir-1260b hsa-mir-563 hsa-mir-4492 hsa-mir-4531 hsa-mir-619 hsa-mir-196a-1 hsa-mir-3199-1 hsa-mir-4712 hsa-mir-4514 hsa-mir-4757 hsa-mir-3927 hsa-mir-2355 hsa-mir-6755 hsa-mir-6510
hsa-mir-12132 hsa-mir-6891 hsa-mir-3134 hsa-mir-548s hsa-mir-12136 hsa-mir-4654 hsa-mir-6132 hsa-mir-4435-2 hsa-mir-8059 hsa-mir-548ak hsa-mir-6746 hsa-mir-3908 hsa-mir-618 hsa-mir-1272 hsa-mir-425 hsa-mir-4748 hsa-mir-4440 hsa-mir-1302-10 hsa-mir-7973-1 hsa-mir-5696 hsa-mir-1179 hsa-mir-548j hsa-mir-1843 hsa-mir-4731 hsa-mir-6501
hsa-mir-4506 hsa-mir-190a hsa-mir-9898 hsa-mir-606 hsa-mir-663a hsa-mir-6131 hsa-mir-3975 hsa-mir-129-2 hsa-mir-4728 hsa-mir-1302-7 hsa-mir-5692c-2 hsa-mir-4439 hsa-mir-12130 hsa-mir-4677 hsa-mir-5188 hsa-mir-137 hsa-mir-634 hsa-mir-5584 hsa-mir-6742 hsa-mir-12117 hsa-mir-4478 hsa-mir-1305 hsa-mir-5002 hsa-mir-1289-1 hsa-mir-4309
hsa-mir-12135 hsa-mir-4469 hsa-mir-4283-1 hsa-mir-3200 hsa-mir-3143 hsa-mir-2467 hsa-mir-6083 hsa-mir-8082 hsa-mir-1302-9 hsa-mir-3688-2 hsa-mir-4317 hsa-mir-4722 hsa-mir-661 hsa-mir-3913-2 hsa-mir-4680 hsa-mir-6793 hsa-mir-4462 hsa-mir-4724 hsa-mir-1228 hsa-mir-5004 hsa-mir-6745 hsa-mir-6842 hsa-mir-9903 hsa-mir-3665 hsa-mir-7846
hsa-mir-4515 hsa-mir-3649 hsa-mir-6089-1 hsa-mir-548h-2 hsa-mir-940 hsa-mir-4802 hsa-mir-10398 hsa-mir-4313 hsa-mir-32 hsa-mir-4497 hsa-mir-197 hsa-mir-26a-2 hsa-mir-4665 hsa-mir-1286 hsa-mir-4767 hsa-mir-7973-2 hsa-mir-4793 hsa-mir-670 hsa-mir-27b hsa-mir-6090 hsa-mir-643 hsa-mir-4453 hsa-mir-28 hsa-mir-7-2 hsa-mir-5587
hsa-mir-9-3 hsa-mir-181d hsa-mir-3126 hsa-mir-4781 hsa-mir-6784 hsa-mir-6529 hsa-let-7e hsa-mir-204 hsa-mir-6771 hsa-mir-10525 hsa-mir-6791 hsa-mir-181c hsa-mir-1234 hsa-mir-4678 hsa-mir-8076 hsa-mir-4488 hsa-mir-1199 hsa-mir-3648-1 hsa-mir-6730 hsa-mir-3661 hsa-mir-6854 hsa-mir-6127 hsa-mir-2682 hsa-mir-10393 hsa-mir-3610
hsa-mir-6069 hsa-mir-7-3 hsa-mir-11401 hsa-mir-568 hsa-mir-153-1 hsa-mir-5704 hsa-mir-12127 hsa-mir-146b hsa-mir-23b hsa-mir-4726 hsa-mir-548c hsa-mir-3188 hsa-mir-9718 hsa-mir-194-2 hsa-mir-1284 hsa-mir-604 hsa-mir-5684 hsa-mir-4256 hsa-mir-3620 hsa-mir-653 hsa-mir-4754 hsa-mir-4797 hsa-mir-548n hsa-mir-1538 hsa-mir-12122
hsa-mir-1294 hsa-mir-4803 hsa-mir-4660 hsa-mir-4283-2 hsa-mir-4520-2 hsa-mir-548v hsa-mir-6081 hsa-mir-1271 hsa-mir-12133 hsa-mir-4442 hsa-mir-192 hsa-mir-335 hsa-mir-10399 hsa-mir-5088 hsa-mir-489 hsa-mir-16-1 hsa-mir-422a hsa-mir-8085 hsa-mir-6080 hsa-mir-106b hsa-mir-548f-3 hsa-mir-10401 hsa-mir-15b hsa-mir-2276 hsa-mir-34a
hsa-mir-3161 hsa-mir-1587 hsa-mir-556 hsa-mir-191 hsa-mir-4737 hsa-mir-93 hsa-mir-5708 hsa-mir-548f-5 hsa-mir-4418 hsa-mir-638 hsa-mir-101-1 hsa-mir-12128 hsa-mir-6716 hsa-mir-7974 hsa-mir-7703 hsa-mir-938 hsa-mir-6876 hsa-mir-3529 hsa-mir-548f-2 hsa-mir-4750 hsa-mir-3915 hsa-mir-4638 hsa-mir-4692 hsa-mir-4325 hsa-mir-486-1
hsa-mir-4672 hsa-mir-6752 hsa-mir-8089 hsa-mir-6780b hsa-mir-3648-2 hsa-mir-4446 hsa-mir-1301 hsa-mir-4775 hsa-mir-6823 hsa-mir-5194 hsa-mir-3664 hsa-mir-6753 hsa-mir-6724-1 hsa-mir-564 hsa-mir-6084 hsa-mir-6743 hsa-mir-6886 hsa-mir-16-2 hsa-mir-639 hsa-mir-548k hsa-mir-219a-1 hsa-mir-942 hsa-mir-125a hsa-mir-152 hsa-mir-582
hsa-mir-483 hsa-mir-6724-3 hsa-mir-6077 hsa-mir-8074 hsa-mir-550a-1 hsa-mir-3671 hsa-mir-7705 hsa-mir-3199-2 hsa-mir-3622b hsa-mir-3153 hsa-mir-99b hsa-mir-1302-2 hsa-mir-1302-3 hsa-mir-15a hsa-mir-4522 hsa-mir-4687 hsa-mir-4444-1 hsa-mir-8066 hsa-mir-4477a hsa-mir-4262 hsa-mir-3650 hsa-mir-3913-1 hsa-mir-4429 hsa-mir-6505 hsa-mir-10394
hsa-mir-12114 hsa-mir-1183 hsa-mir-3180-4 hsa-mir-4734 hsa-mir-9899 hsa-mir-12115 hsa-mir-9986 hsa-mir-4425 hsa-mir-3176 hsa-mir-548h-5 hsa-mir-6724-4 hsa-mir-3677 hsa-mir-6073 hsa-mir-10396b hsa-mir-3678 hsa-mir-25 hsa-mir-6767

Level 2: binding at a promoter supported by high-throughput data (438):
hsa-mir-5582, hsa-mir-4727, hsa-mir-6766, hsa-mir-6721, hsa-mir-3177, hsa-mir-6761, hsa-mir-6079, hsa-mir-5588, hsa-mir-4765, hsa-mir-553, hsa-mir-608, hsa-mir-5697, hsa-mir-7976, hsa-mir-3679, hsa-mir-128-1, hsa-mir-6856, hsa-mir-5001, hsa-mir-1273g, hsa-mir-3121, hsa-mir-4646, hsa-mir-5095, hsa-let-7i, hsa-mir-1292, hsa-mir-3135a, hsa-mir-3125,
hsa-mir-30e, hsa-mir-744, hsa-mir-6859-3, hsa-mir-6850, hsa-mir-2116, hsa-mir-6847, hsa-mir-6769a, hsa-mir-5091, hsa-mir-2278, hsa-mir-6837, hsa-mir-4779, hsa-mir-6790, hsa-mir-1304, hsa-mir-876, hsa-mir-4747, hsa-mir-548e, hsa-mir-3115, hsa-mir-6852, hsa-mir-6516, hsa-mir-501, hsa-mir-6888, hsa-mir-4774, hsa-mir-6785, hsa-mir-7851, hsa-mir-4676,
hsa-mir-3936, hsa-mir-6809, hsa-mir-3657, hsa-mir-576, hsa-mir-3162, hsa-mir-4999, hsa-mir-1273c, hsa-mir-19a, hsa-mir-593, hsa-mir-3157, hsa-mir-3158-1, hsa-mir-6514, hsa-mir-6783, hsa-mir-324, hsa-mir-6717, hsa-mir-4503, hsa-mir-7704, hsa-mir-628, hsa-mir-6862-2, hsa-mir-505, hsa-mir-1236, hsa-mir-29c, hsa-mir-130b, hsa-mir-647, hsa-mir-943,
hsa-mir-7641-2, hsa-mir-532, hsa-mir-1293, hsa-mir-588, hsa-mir-3146, hsa-mir-4738, hsa-mir-548l, hsa-mir-30c-1, hsa-mir-601, hsa-mir-6838, hsa-mir-4647, hsa-mir-5089, hsa-mir-5096, hsa-mir-3939, hsa-mir-378g, hsa-mir-4742, hsa-mir-635, hsa-mir-548a-3, hsa-mir-554, hsa-mir-4729, hsa-mir-4295, hsa-mir-1256, hsa-mir-188, hsa-mir-580, hsa-mir-4751,
hsa-mir-6775, hsa-mir-6780a, hsa-mir-2277, hsa-mir-660, hsa-mir-1306, hsa-mir-103a-1, hsa-mir-4753, hsa-let-7d, hsa-mir-101-2, hsa-mir-3653, hsa-mir-548b, hsa-mir-1296, hsa-mir-8064, hsa-mir-3916, hsa-mir-6826, hsa-mir-5047, hsa-mir-4721, hsa-mir-3192, hsa-mir-7109, hsa-mir-1178, hsa-mir-6508, hsa-mir-559, hsa-mir-6864, hsa-mir-627, hsa-mir-6511b-2,
hsa-mir-6751, hsa-mir-3651, hsa-mir-4644, hsa-mir-6515, hsa-mir-3133, hsa-mir-500a, hsa-mir-4639, hsa-mir-6853, hsa-mir-3611, hsa-mir-147b, hsa-mir-6818, hsa-mir-5094, hsa-mir-4511, hsa-mir-6801, hsa-mir-378d-2, hsa-mir-1273f, hsa-mir-5687, hsa-mir-591, hsa-mir-1291, hsa-mir-4655, hsa-mir-3654, hsa-mir-558, hsa-mir-6895, hsa-mir-3142, hsa-mir-4707,
hsa-mir-1539, hsa-mir-18a, hsa-mir-6877, hsa-mir-3150a, hsa-mir-4755, hsa-mir-5000, hsa-mir-1914, hsa-mir-3618, hsa-mir-6830, hsa-mir-7706, hsa-mir-3194, hsa-mir-4685, hsa-mir-6827, hsa-mir-1273d, hsa-mir-6729, hsa-mir-6733, hsa-mir-4470, hsa-mir-5682, hsa-mir-4438, hsa-mir-3682, hsa-mir-4306, hsa-mir-1200, hsa-mir-578, hsa-mir-4730, hsa-mir-3652,
hsa-mir-6871, hsa-mir-3944, hsa-mir-30d, hsa-mir-135b, hsa-mir-586, hsa-mir-140, hsa-mir-6125, hsa-mir-4785, hsa-mir-3691, hsa-mir-671, hsa-mir-3917, hsa-mir-658, hsa-mir-6820, hsa-mir-4762, hsa-mir-873, hsa-mir-1343, hsa-mir-4782, hsa-mir-664b, hsa-mir-6772, hsa-mir-3139, hsa-mir-19b-1, hsa-mir-3615, hsa-let-7a-1, hsa-mir-1266, hsa-mir-3170,
hsa-mir-6889, hsa-mir-548ac, hsa-mir-4771-2, hsa-mir-600, hsa-mir-301b, hsa-mir-4756, hsa-mir-1303, hsa-mir-6885, hsa-mir-5009, hsa-mir-330, hsa-mir-1276, hsa-mir-4709, hsa-mir-6840, hsa-mir-5706, hsa-mir-562, hsa-mir-3160-1, hsa-mir-146a, hsa-mir-1278, hsa-mir-641, hsa-mir-3179-4, hsa-mir-4651, hsa-mir-340, hsa-mir-1322, hsa-mir-5585, hsa-mir-8086,
hsa-mir-6778, hsa-mir-4504, hsa-mir-1226, hsa-mir-4761, hsa-mir-6506, hsa-mir-3675, hsa-mir-4512, hsa-mir-648, hsa-mir-760, hsa-mir-6781, hsa-mir-1908, hsa-mir-659, hsa-mir-1253, hsa-mir-22, hsa-mir-6812, hsa-mir-449a, hsa-mir-4448, hsa-mir-449b, hsa-mir-6825, hsa-mir-4706, hsa-mir-6849, hsa-mir-4315-1, hsa-mir-7110, hsa-mir-762, hsa-mir-6890,
hsa-mir-664a, hsa-mir-3662, hsa-mir-4517, hsa-mir-6749, hsa-mir-4784, hsa-mir-4534, hsa-mir-6741, hsa-mir-362, hsa-mir-502, hsa-mir-548o-2, hsa-mir-630, hsa-mir-1287, hsa-mir-3137, hsa-mir-4323, hsa-mir-6865, hsa-mir-4668, hsa-mir-4720, hsa-mir-6748, hsa-mir-7150, hsa-mir-877, hsa-mir-3132, hsa-mir-6843, hsa-mir-6740, hsa-mir-6739, hsa-mir-636,
hsa-mir-3680-2, hsa-mir-609, hsa-mir-2909, hsa-mir-548at, hsa-mir-3128, hsa-mir-3942, hsa-mir-3680-1, hsa-mir-4519, hsa-mir-548ar, hsa-mir-6862-1, hsa-mir-6513, hsa-mir-6894, hsa-mir-4320, hsa-mir-3941, hsa-mir-544b, hsa-mir-6839, hsa-mir-584, hsa-mir-4700, hsa-mir-3163, hsa-mir-6881, hsa-mir-550a-3, hsa-mir-6807, hsa-mir-4263, hsa-mir-6728, hsa-mir-597,
hsa-mir-4795, hsa-mir-4449, hsa-mir-3655, hsa-let-7g, hsa-mir-579, hsa-mir-3692, hsa-mir-4769, hsa-mir-449c, hsa-mir-6512, hsa-mir-4434, hsa-mir-6797, hsa-mir-583, hsa-mir-4804, hsa-mir-6831, hsa-mir-3179-1, hsa-mir-5690, hsa-mir-7111, hsa-mir-4741, hsa-mir-4499, hsa-mir-4498, hsa-mir-378j, hsa-mir-1302-4, hsa-mir-491, hsa-mir-548bb, hsa-mir-484,
hsa-mir-7106, hsa-mir-4723, hsa-mir-107, hsa-mir-1307, hsa-mir-4326, hsa-mir-3684, hsa-mir-644a, hsa-mir-6869, hsa-mir-621, hsa-mir-3116-1, hsa-mir-3605, hsa-mir-6805, hsa-mir-499a, hsa-mir-92a-1, hsa-mir-4485, hsa-mir-6754, hsa-mir-6735, hsa-mir-3614, hsa-mir-6779, hsa-mir-3909, hsa-mir-30b, hsa-mir-548aa-2, hsa-mir-574, hsa-mir-4744, hsa-mir-1258,
hsa-mir-1268b, hsa-mir-6828, hsa-mir-33b, hsa-let-7f-1, hsa-mir-6777, hsa-mir-640, hsa-mir-1285-1, hsa-mir-4663, hsa-mir-2110, hsa-mir-3189, hsa-mir-4786, hsa-mir-6750, hsa-mir-548al, hsa-mir-6861, hsa-mir-6824, hsa-mir-4458, hsa-mir-4657, hsa-mir-6819, hsa-mir-29b-2, hsa-mir-624, hsa-mir-4777, hsa-mir-4632, hsa-mir-4633, hsa-mir-4659a, hsa-mir-555,
hsa-mir-4523, hsa-mir-6509, hsa-mir-5581, hsa-mir-6874, hsa-mir-1537, hsa-mir-8055, hsa-mir-1248, hsa-mir-6844, hsa-mir-626, hsa-mir-3140, hsa-mir-4500, hsa-mir-1302-11, hsa-mir-625, hsa-mir-6070, hsa-mir-4308, hsa-mir-4733, hsa-mir-7161, hsa-mir-4315-2, hsa-mir-922, hsa-mir-6806, hsa-mir-6866, hsa-mir-548d-1, hsa-mir-7-1, hsa-mir-3658, hsa-mir-3181,
hsa-mir-500b, hsa-mir-5010, hsa-mir-4422, hsa-mir-6859-1, hsa-mir-6738, hsa-mir-17, hsa-mir-3173, hsa-mir-6882, hsa-mir-3136, hsa-mir-567, hsa-mir-3193, hsa-mir-33a, hsa-mir-4642, hsa-mir-548h-3, hsa-mir-3064, hsa-mir-603, hsa-mir-6855, hsa-mir-1825, hsa-mir-4699, hsa-mir-5006, hsa-mir-20a, hsa-mir-4749, hsa-mir-103a-2, hsa-mir-761, hsa-mir-6822,
hsa-mir-765, hsa-mir-550a-2, hsa-mir-6734, hsa-mir-3646, hsa-mir-6832, hsa-mir-632, hsa-mir-320a, hsa-mir-6762, hsa-mir-939, hsa-mir-6810, hsa-mir-6870, hsa-mir-4451, hsa-mir-590
